# proton-transporting V-type ATPase, V1 domain

Organism: Candida albicans SC5314
Source: Gene Ontology annotations
Aspect: cellular component
Evidence codes: IEA electronic annotation

A protein complex that forms part of a proton-transporting V-type ATPase and catalyzes ATP hydrolysis. The V1 complex consists of: (1) a globular headpiece with three alternating copies of subunits A and B that form a ring, (2) a central rotational stalk composed of single copies of subunits D and F, and (3) a peripheral stalk made of subunits C, E, G and H. Subunits A and B mediate the hydrolysis of ATP at three reaction sites associated with subunit A.

Genes annotated directly: part of, IEA (4):
TFP1, VMA7, VMA2, VMA5

Further genes annotated to more specific terms (2):
VMA10, VMA13

Identifier: GO:0033180
Parent terms: is a proton-transporting two-sector ATPase complex, catalytic domain; part of proton-transporting V-type ATPase complex
Child terms with annotated genes: vacuolar proton-transporting V-type ATPase, V1 domain (4)
